Relations of Homo sapiens H4C16 in curated interaction databases, through Pathway Commons (part 1 of 3)

H4C16 interacts with AAAS (BioGRID) [PMID 30804502]; AAR2 (BioGRID) [PMID 28515276]; AATF (BioGRID) [PMID 30804502, 31363146]; ABCC1 (BioGRID) [PMID 30804502]; ABCF2 (BioGRID) [PMID 30804502]; ABRAXAS1 (BioGRID) [PMID 30804502]; ACACB (IntAct/BioGRID) [PMID 28514442]; ACD (BioGRID) [PMID 30804502]; ACE (IntAct) [PMID 24502978]; ACE2 (BioGRID) [PMID 36057605]; ACIN1 (BioGRID) [PMID 30804502]; ACOT7 (IntAct) [PMID 24502978]; ACSBG1 (IntAct) [PMID 24502978]; ACSL3 (BioGRID) [PMID 30804502]; ACTA1 (BioGRID) [PMID 30804502]; ACTB (BioGRID) [PMID 30804502]; ACTG1 (BioGRID) [PMID 23160995, 30804502]; ACTL6A (BioGRID) [PMID 30804502]; ACTL8 (BioGRID) [PMID 30804502]; ACTN2 (IntAct/BioGRID) [PMID 25910212]; ACTR5 (IntAct/BioGRID) [PMID 27248496, 29643506, 30804502]; ACTR6 (BioGRID) [PMID 30804502]; ACTR8 (BioGRID) [PMID 27248496, 30804502]; ADAR (BioGRID) [PMID 30804502]; ADIPOQ (BIND) [PMID 15688037].
H4C16 interacts with ADNP (BioGRID) [PMID 30804502]; AFG1L (BIND) [PMID 15688035]; AFG2A (BioGRID) [PMID 30804502]; AFG2B (BioGRID) [PMID 30804502]; AFG3L2 (BioGRID) [PMID 30804502]; AGPAT2 (BioGRID) [PMID 30804502]; AGR2 (BioGRID) [PMID 30575818]; AHCTF1 (BioGRID) [PMID 30804502]; AHCYL1 (BioGRID) [PMID 35831314]; AHDC1 (BioGRID) [PMID 30804502]; AHNAK (BioGRID) [PMID 27248496, 30804502]; AHSA1 (IntAct) [PMID 24502978]; AIMP1 (BioGRID) [PMID 27248496]; AIMP2 (BioGRID) [PMID 30804502]; AKAP12 (BIND) [PMID 15688035]; AKAP8 (BioGRID) [PMID 30804502]; AKTIP (BioGRID) [PMID 27512140]; ALDH8A1 (BIND) [PMID 15688035]; ALYREF (BioGRID) [PMID 30804502]; ANAPC1 (BioGRID) [PMID 27248496, 30804502]; ANAPC10 (BioGRID) [PMID 30804502]; ANAPC15 (BioGRID) [PMID 30804502]; ANAPC16 (BioGRID) [PMID 30804502]; ANAPC2 (BioGRID) [PMID 30804502]; ANAPC5 (BioGRID) [PMID 30804502].
H4C16 interacts with ANAPC7 (BioGRID) [PMID 27248496, 30804502]; ANKRD11 (BioGRID) [PMID 30804502]; ANLN (BioGRID) [PMID 31586073]; ANP32A (BioGRID) [PMID 11163245, 15136563]; ANP32B (BioGRID) [PMID 18039846]; ANP32E (IntAct/BioGRID) [PMID 24463511, 27248496]; ANXA2 (BioGRID) [PMID 30804502]; AP2A1 (BioGRID) [PMID 30804502]; AP3B1 (BioGRID) [PMID 27248496]; APOBEC3C (BioGRID) [PMID 27248496]; APP (BioGRID) [PMID 21832049]; APTX (BioGRID) [PMID 30804502]; AR (BioGRID) [PMID 32814769]; ARAF (BioGRID) [PMID 29777862]; ARFIP1 (BioGRID) [PMID 22863883]; ARGLU1 (BioGRID) [PMID 30804502]; ARHGAP11A (BioGRID) [PMID 30804502]; ARHGAP24 (BioGRID) [PMID 36168627]; ARID1A (BioGRID) [PMID 27248496, 30804502]; ARID2 (BioGRID) [PMID 27248496]; ARID4A (BioGRID) [PMID 22247551, 30804502]; ARID4B (BioGRID) [PMID 30804502]; ARID5B (BioGRID) [PMID 30804502]; ARIH2 (BioGRID) [PMID 31253590]; ARL2 (BioGRID) [PMID 35844135].
H4C16 interacts with ARL6IP4 (BioGRID) [PMID 30804502]; ARL6IP6 (BioGRID) [PMID 30804502]; ARMC12 (BioGRID) [PMID 30026490]; ARNT (BioGRID) [PMID 30804502]; ARPC4 (BIND) [PMID 15688037]; ARRB1 (IntAct/BioGRID) [PMID 17620599]; ASB16 (BioGRID) [PMID 24337577]; ASB9 (BioGRID) [PMID 24337577]; ASF1A (BIND/IntAct/DIP/BioGRID) [PMID 15664198, 19862764, 20393127, 21724829, 22407294, 23075851 and 8 more]; ASF1B (IntAct/DIP/BioGRID) [PMID 20953179, 23075851, 24981860, 26167883, 28514442, 33961781 and 1 more]; ASH2L (BioGRID) [PMID 27248496, 30804502]; ASPH (BioGRID) [PMID 30804502]; ASXL1 (BioGRID) [PMID 36180891]; ASXL2 (BioGRID) [PMID 11742995, 17925393, 23431171, 26625199, 30804502, 36180891]; ASXL3 (BioGRID) [PMID 36180891]; ATAD2 (IntAct/BioGRID) [PMID 20855524, 24502978]; ATAD3A (BioGRID) [PMID 30804502]; ATAD5 (BioGRID) [PMID 27248496, 30804502]; ATF1 (BioGRID) [PMID 25192599, 30804502]; ATF2 (BioGRID) [PMID 30804502]; ATF3 (BioGRID) [PMID 30804502]; ATF7 (BioGRID) [PMID 30804502]; ATG5 (BioGRID) [PMID 33024031]; ATOH1 (IntAct) [PMID 25490446]; ATP1A1 (BioGRID) [PMID 27248496].
H4C16 interacts with ATP1A2 (IntAct/BioGRID) [PMID 28514442]; ATP1A4 (IntAct/BioGRID) [PMID 28514442]; ATP2A1 (IntAct/BioGRID) [PMID 28514442]; ATP2A2 (BioGRID) [PMID 30804502]; ATP5F1A (BioGRID) [PMID 30804502]; ATP5F1B (BioGRID) [PMID 30804502]; ATP5F1C (BioGRID) [PMID 30804502]; ATP5F1D (BioGRID) [PMID 30804502]; ATP5PD (BioGRID) [PMID 30804502]; ATP5PF (BioGRID) [PMID 30804502]; ATP5PO (BIND/BioGRID) [PMID 15345777, 30804502]; ATR (BioGRID) [PMID 30804502]; ATRX (IntAct/BioGRID) [PMID 23329831, 28514442, 30804502, 33961781]; ATXN7L2 (BioGRID) [PMID 30804502]; ATXN7L3 (BioGRID) [PMID 30804502]; AUP1 (BioGRID) [PMID 30804502]; AURKA (BioGRID) [PMID 30804502]; AURKB (BioGRID) [PMID 31586073]; BABAM1 (BioGRID) [PMID 30804502]; BABAM2 (BioGRID) [PMID 30804502]; BACH1 (BioGRID) [PMID 30804502]; BAG1 (BioGRID) [PMID 34428256]; BAG2 (BioGRID) [PMID 30804502]; BAGE3 (BIND) [PMID 15345777]; BANF1 (BioGRID) [PMID 30804502].
H4C16 interacts with BANP (BioGRID) [PMID 30804502]; BAP1 (BioGRID) [PMID 30804502, 35446349]; BARD1 (BioGRID) [PMID 30804502]; BASP1 (BioGRID) [PMID 27248496]; BAZ1A (BioGRID) [PMID 25533843, 27248496, 30804502]; BAZ1B (BioGRID) [PMID 30804502]; BAZ2A (BioGRID) [PMID 16085498, 30804502]; BAZ2B (BioGRID) [PMID 30804502]; BBX (BioGRID) [PMID 30804502]; BCAS2 (BioGRID) [PMID 30804502]; BCLAF1 (BioGRID) [PMID 30804502]; BCOR (BioGRID) [PMID 30804502]; BCORL1 (BioGRID) [PMID 30804502]; BEND3 (BioGRID) [PMID 30804502]; BHLHE40 (BioGRID) [PMID 30804502]; BIRC3 (BioGRID) [PMID 30948266]; BLM (BioGRID) [PMID 30804502]; BMAL1 (BioGRID) [PMID 30804502]; BMI1 (IntAct/BioGRID) [PMID 20601937, 24457600]; BPTF (IntAct/BioGRID) [PMID 21596426, 30804502]; BRCA1 (IntAct/BioGRID) [PMID 16628214, 30804502]; BRCC3 (BioGRID) [PMID 30804502]; BRD2 (BIND/IntAct/BioGRID) [PMID 14731392, 15688035, 17148447, 19766566, 20709061, 27248496 and 2 more]; BRD3 (BioGRID) [PMID 27248496, 30554943, 30804502]; BRD4 (IntAct/DIP/BioGRID) [PMID 12840145, 18500820, 19766566, 24361270, 24525235, 27248496 and 4 more].
H4C16 interacts with BRD7 (IntAct/BioGRID) [PMID 12489984, 27248496]; BRD8 (IntAct/BioGRID) [PMID 24463511, 30804502]; BRIX1 (BioGRID) [PMID 30804502]; BRMS1 (BioGRID) [PMID 30804502]; BRMS1L (BioGRID) [PMID 27248496, 30804502]; BRPF1 (IntAct) [PMID 25281266]; BRWD1 (BIND) [PMID 15345777]; BRWD3 (BioGRID) [PMID 31753913]; BTF3 (BioGRID) [PMID 33644029]; BTRC (BioGRID) [PMID 36199071]; BUB3 (BioGRID) [PMID 30804502]; BUD31 (BioGRID) [PMID 30804502]; C12orf43 (BioGRID) [PMID 30804502]; C14orf93 (BioGRID) [PMID 30804502]; C16orf87 (BioGRID) [PMID 30804502]; C17orf49 (BioGRID) [PMID 30804502]; C19orf53 (BioGRID) [PMID 30804502]; C1orf174 (BioGRID) [PMID 30804502]; C7orf50 (BioGRID) [PMID 30804502]; CABIN1 (BioGRID) [PMID 30804502]; CACNB3 (BIND) [PMID 15616580]; CACTIN (BioGRID) [PMID 30804502]; CAGE1 (BIND) [PMID 15688035]; CALM1 (BioGRID) [PMID 27248496, 30804502]; CALM2 (BioGRID) [PMID 27248496, 30804502].
H4C16 interacts with CALM3 (BioGRID) [PMID 27248496, 30804502]; CALR (BioGRID) [PMID 35831314]; CAMK2A (IntAct/BioGRID) [PMID 31980649]; CAMK2D (BioGRID) [PMID 27248496]; CAND1 (BioGRID) [PMID 21145461]; CARS1 (BioGRID) [PMID 22863883]; CASP8AP2 (BioGRID) [PMID 30804502]; CASZ1 (BioGRID) [PMID 30804502]; CBL (BioGRID) [PMID 36470425]; CBLL1 (BioGRID) [PMID 30804502]; CBX1 (IntAct/BioGRID) [PMID 21888893, 24981860, 27248496]; CBX2 (IntAct/BioGRID) [PMID 21282530]; CBX3 (IntAct/DIP/BioGRID) [PMID 14578449, 21531907, 21888893, 24981860, 27248496, 30804502]; CBX4 (BioGRID) [PMID 21282530, 30804502]; CBX5 (IntAct/DIP/BioGRID) [PMID 11336697, 15306854, 18404153, 21531907, 21888893, 24981860 and 3 more]; CBX6 (IntAct) [PMID 21282530]; CBX7 (BioGRID) [PMID 16537902]; CBX8 (IntAct/DIP/BioGRID) [PMID 21282530, 21531907, 30804502]; CCAR1 (BioGRID) [PMID 30804502]; CCAT1 (BioGRID) [PMID 34431227]; CCDC12 (BioGRID) [PMID 30804502]; CCDC14 (BIND) [PMID 15688037]; CCDC8 (BioGRID) [PMID 24711643]; CCDC86 (BioGRID) [PMID 27248496, 30804502]; CCN2 (BIND) [PMID 15688035].
H4C16 interacts with CCNA2 (BIND) [PMID 15616580]; CCNB2 (BioGRID) [PMID 30804502]; CCND2 (BIND) [PMID 15616580]; CCNF (BioGRID) [PMID 33729478, 36114006]; CCT2 (BioGRID) [PMID 27248496]; CD247 (IntAct) [PMID 24502978]; CD2BP2 (BioGRID) [PMID 30804502]; CDAN1 (BioGRID) [PMID 24981860]; CDC16 (BioGRID) [PMID 27248496, 30804502]; CDC23 (BioGRID) [PMID 27248496, 30804502]; CDC26 (BioGRID) [PMID 30804502]; CDC27 (BioGRID) [PMID 30804502]; CDC40 (BioGRID) [PMID 30804502]; CDC5L (BioGRID) [PMID 30804502]; CDC6 (BioGRID) [PMID 30804502]; CDC73 (BioGRID) [PMID 30804502]; CDCA2 (BioGRID) [PMID 30804502]; CDCA3 (BIND) [PMID 15616580]; CDCA5 (BioGRID) [PMID 30804502]; CDCA7L (BioGRID) [PMID 30804502]; CDK1 (BioGRID) [PMID 21840486]; CDK13 (BioGRID) [PMID 30804502]; CDK2 (BioGRID) [PMID 21840486]; CDK2AP1 (BioGRID) [PMID 30804502]; CDK4 (BIND) [PMID 15616580].
H4C16 interacts with CDK5RAP2 (BioGRID) [PMID 29162697]; CDK7 (BioGRID) [PMID 36042349]; CDK9 (BioGRID) [PMID 26209609]; CDKAL1 (BioGRID) [PMID 30804502]; CDKN1A (BIND) [PMID 15688035, 15710329, 15765097]; CDKN1B (BIND) [PMID 15616580]; CDY2A (IntAct/BioGRID) [PMID 24981860]; CDY2B (IntAct/BioGRID) [PMID 24981860]; CDYL (BioGRID) [PMID 30804502]; CEBPA (BioGRID) [PMID 30804502]; CEBPB (BioGRID) [PMID 30804502]; CEBPD (BioGRID) [PMID 30804502]; CEBPG (BioGRID) [PMID 30804502]; CEBPZ (BioGRID) [PMID 30804502]; CELF1 (BioGRID) [PMID 27248496, 30804502]; CENPA (IntAct/DIP/BioGRID) [PMID 15009096, 16622419, 19410544, 20080577, 20739937, 21478274 and 5 more]; CENPE (BIND) [PMID 15616580]; CENPF (BioGRID) [PMID 30804502]; CENPQ (IntAct/BioGRID) [PMID 26496610]; CENPS (BioGRID) [PMID 30804502]; CENPV (BioGRID) [PMID 30804502]; CENPX (BioGRID) [PMID 30804502]; CEP250 (BioGRID) [PMID 23443559]; CEP290 (BioGRID) [PMID 30804502]; CEP57 (BioGRID) [PMID 23443559].
H4C16 interacts with CERS2 (BioGRID) [PMID 30804502]; CETN2 (BioGRID) [PMID 27248496, 30804502]; CFAP298 (BIND) [PMID 15345777]; CFAP300 (IntAct/BioGRID) [PMID 30021884]; CFLAR (IntAct) [PMID 24502978]; CFTR (IntAct) [PMID 29924966, 36012204]; CGAS (BIND) [PMID 15688035]; CHAF1A (IntAct/BioGRID) [PMID 21724829, 22228774, 24981860, 28514442, 30804502, 33961781 and 1 more]; CHAF1B (IntAct/BioGRID) [PMID 21724829, 24981860, 28514442, 30804502, 33961781, 35831314]; CHAMP1 (IntAct/BioGRID) [PMID 24981860, 27248496, 30804502]; CHCHD1 (BioGRID) [PMID 32877691]; CHD1L (BioGRID) [PMID 30804502]; CHD2 (BioGRID) [PMID 30804502]; CHD3 (BioGRID) [PMID 27248496, 28977666, 30804502]; CHD4 (BioGRID) [PMID 28977666, 30804502, 32251276, 32744500]; CHD6 (BioGRID) [PMID 30804502]; CHD7 (BioGRID) [PMID 27248496, 30804502]; CHD8 (BioGRID) [PMID 27248496]; CHD9 (BioGRID) [PMID 27248496]; CHERP (BioGRID) [PMID 30804502]; CHMP4B (BioGRID) [PMID 31586073]; CHRAC1 (BioGRID) [PMID 30804502]; CHTOP (BioGRID) [PMID 30804502]; CIC (BioGRID) [PMID 29844126, 30804502]; CIITA (BIND) [PMID 15502823].
H4C16 interacts with CIT (BioGRID) [PMID 31586073]; CITED2 (BIND) [PMID 15688035]; CIZ1 (BioGRID) [PMID 30804502]; CKAP2 (BioGRID) [PMID 30804502]; CKAP4 (BioGRID) [PMID 30804502, 34079125]; CKAP5 (BioGRID) [PMID 30804502]; CLASP2 (BIND) [PMID 15688037]; CLASRP (BioGRID) [PMID 30804502]; CLN6 (BioGRID) [PMID 30804502]; CLOCK (BioGRID) [PMID 30804502]; CLU (BIND) [PMID 15765097]; CMAS (BioGRID) [PMID 30804502]; CMTR1 (BioGRID) [PMID 30320910]; CNGB3 (BIND) [PMID 15765097]; CNOT1 (BioGRID) [PMID 27248496]; CNR1 (BIND) [PMID 15688035]; COIL (BioGRID) [PMID 30804502]; COL23A1 (IntAct/BioGRID) [PMID 30021884]; COPA (BioGRID) [PMID 30804502]; COPB1 (BioGRID) [PMID 27248496]; COPE (BioGRID) [PMID 27248496]; COPRS (IntAct/BioGRID) [PMID 18404153]; COPS2 (BioGRID) [PMID 17339334]; COPS5 (BioGRID) [PMID 21145461]; COX5A (BioGRID) [PMID 30804502].
H4C16 interacts with CPSF1 (BioGRID) [PMID 30804502]; CPSF2 (BioGRID) [PMID 27248496, 30804502]; CPSF3 (BioGRID) [PMID 30804502]; CPSF4 (BioGRID) [PMID 30804502]; CPSF7 (BioGRID) [PMID 30804502]; CPT1A (BioGRID) [PMID 30804502]; CRB2 (BioGRID) [PMID 17190600]; CREB1 (BioGRID) [PMID 30804502]; CREB3L2 (BioGRID) [PMID 30804502]; CREBBP (IntAct/DIP/BioGRID) [PMID 10097092, 11163245, 12566391, 12665567, 14720327, 15005629 and 4 more]; CREM (BioGRID) [PMID 30804502]; CRY1 (IntAct) [PMID 23133559]; CRYZL1 (BIND) [PMID 15345777]; CSE1L (BioGRID) [PMID 27248496]; CSTF2 (BioGRID) [PMID 30804502]; CTAG2 (BIND) [PMID 15765097]; CTBP1 (IntAct) [PMID 31041561]; CTCF (BioGRID) [PMID 30804502]; CTDP1 (BioGRID) [PMID 35831314]; CTDSPL (BIND) [PMID 15688037]; CTDSPL2 (BioGRID) [PMID 30804502]; CTNNB1 (BioGRID) [PMID 27684187]; CTNNBL1 (BioGRID) [PMID 21385873]; CTR9 (BioGRID) [PMID 30804502]; CUL1 (BioGRID) [PMID 22863883, 30804502].
H4C16 interacts with CUL2 (BioGRID) [PMID 21145461]; CUL3 (BioGRID) [PMID 21145461, 35563538]; CUL4A (BioGRID) [PMID 30804502]; CUL4B (BioGRID) [PMID 28225217]; CUL5 (BioGRID) [PMID 21145461]; CUL7 (BioGRID) [PMID 24711643]; CUL9 (BioGRID) [PMID 33705438]; CUX1 (BioGRID) [PMID 27248496, 30804502]; CWC15 (BioGRID) [PMID 30804502]; CXCL10 (BIND) [PMID 15616580]; CXCL8 (BIND) [PMID 15616580]; CXXC1 (BioGRID) [PMID 18082152, 30804502]; CXXC5 (BioGRID) [PMID 30804502]; CYLD (BioGRID) [PMID 27591049]; CYP17A1 (IntAct) [PMID 22927646]; DAG1 (IntAct) [PMID 30914516]; DAXX (IntAct/DIP/BioGRID) [PMID 12140263, 19862764, 21724829, 23075851, 23142979, 24981860 and 6 more]; DBN1 (BioGRID) [PMID 27248496]; DCLRE1A (BioGRID) [PMID 30804502]; DCLRE1B (BioGRID) [PMID 30804502]; DCN (BIND) [PMID 15616580]; DCTN1 (BioGRID) [PMID 27248496]; DDA1 (BioGRID) [PMID 37689310]; DDB1 (IntAct/BioGRID) [PMID 27248496, 30804502, 31142837]; DDB2 (IntAct/BioGRID) [PMID 27248496, 30804502, 31142837].
H4C16 interacts with DDOST (BioGRID) [PMID 30804502]; DDRGK1 (BioGRID) [PMID 32807901]; DDX1 (BioGRID) [PMID 27248496]; DDX11 (BIND) [PMID 15616580]; DDX17 (BioGRID) [PMID 30804502]; DDX18 (BioGRID) [PMID 30804502]; DDX21 (BioGRID) [PMID 30804502]; DDX23 (BioGRID) [PMID 30804502]; DDX24 (BioGRID) [PMID 27248496, 30804502, 35864588]; DDX39B (BioGRID) [PMID 30804502]; DDX3X (IntAct/BioGRID) [PMID 22810585, 30804502]; DDX41 (BioGRID) [PMID 30804502]; DDX42 (BioGRID) [PMID 30804502]; DDX46 (BioGRID) [PMID 30804502]; DDX47 (BioGRID) [PMID 30804502]; DDX5 (BioGRID) [PMID 30804502]; DDX50 (BioGRID) [PMID 30804502]; DDX51 (BioGRID) [PMID 30804502]; DDX52 (BioGRID) [PMID 27248496, 30804502]; DDX54 (BioGRID) [PMID 30804502]; DDX56 (BioGRID) [PMID 30804502]; DEAF1 (BioGRID) [PMID 30804502]; DEK (IntAct/BioGRID) [PMID 12140263, 16696975, 30804502]; DENND3 (IntAct/BioGRID) [PMID 30021884]; DENND6A (BioGRID) [PMID 34079125].
H4C16 interacts with DENR (BioGRID) [PMID 27248496]; DERL1 (BioGRID) [PMID 28137758, 30804502]; DHCR24 (BioGRID) [PMID 30804502]; DHFR2 (BioGRID) [PMID 34079125]; DHX15 (BioGRID) [PMID 30804502]; DHX33 (BioGRID) [PMID 30804502]; DHX38 (BioGRID) [PMID 30804502]; DHX8 (BioGRID) [PMID 30804502]; DHX9 (IntAct/BioGRID) [PMID 24502978, 27248496, 30804502]; DIDO1 (BioGRID) [PMID 30804502]; DKC1 (BioGRID) [PMID 27248496, 30804502]; DLGAP5 (BioGRID) [PMID 30804502]; DMAP1 (IntAct/BioGRID) [PMID 24463511, 30804502]; DNAJA1 (BioGRID) [PMID 27248496, 30804502]; DNAJA2 (IntAct/BioGRID) [PMID 19862764, 27248496, 30804502]; DNAJA3 (BioGRID) [PMID 30804502]; DNAJC1 (BioGRID) [PMID 30804502]; DNAJC19 (BioGRID) [PMID 30804502]; DNAJC28 (BIND) [PMID 15345777]; DNAJC9 (BioGRID) [PMID 19862764, 27248496, 30804502, 33957083, 35271311]; DNASE1L3 (IntAct) [PMID 24502978]; DNHD1 (IntAct) [PMID 24502978]; DNM2 (BioGRID) [PMID 27248496]; DNMT1 (IntAct/BioGRID) [PMID 30021884, 30804502]; DNMT3L (BioGRID) [PMID 17687327].
H4C16 interacts with DNTTIP1 (BioGRID) [PMID 30804502]; DNTTIP2 (BioGRID) [PMID 12786946, 30804502]; DOCK5 (BioGRID) [PMID 30804502]; DPF2 (BioGRID) [PMID 28533407, 29429572]; DPF3 (IntAct) [PMID 18765789]; DPM1 (BioGRID) [PMID 30804502]; DPY30 (BioGRID) [PMID 27248496, 30804502]; DR1 (BioGRID) [PMID 30804502]; DSCAM (BIND) [PMID 15345777]; DSP (BioGRID) [PMID 30804502]; DST (BioGRID) [PMID 30804502]; DTX2 (IntAct/BioGRID) [PMID 30021884]; DTX3L (BioGRID) [PMID 19818714]; DYNC1I2 (BioGRID) [PMID 27248496]; DYNLL1 (BioGRID) [PMID 30804502]; DYRK1A (BioGRID) [PMID 10644696]; E2F6 (BioGRID) [PMID 30804502]; E4F1 (BioGRID) [PMID 30804502]; EBAG9 (BIND) [PMID 15765097]; EBNA1BP2 (BioGRID) [PMID 30804502]; ECT2 (BioGRID) [PMID 31586073]; EDC4 (BioGRID) [PMID 27248496]; EEA1 (BioGRID) [PMID 27248496]; EED (BioGRID) [PMID 24457600, 30804502]; EEF1A1 (BIND) [PMID 15688035].
H4C16 interacts with EEF1E1 (BioGRID) [PMID 30804502]; EEF1G (IntAct) [PMID 24502978]; EFTUD2 (BioGRID) [PMID 28515276, 30804502]; EGFR (IntAct) [PMID 24189400]; EHMT1 (BioGRID) [PMID 30804502, 33961781]; EHMT2 (BioGRID) [PMID 30804502, 33961781]; EI24 (BioGRID) [PMID 30804502]; EID1 (BioGRID) [PMID 11964378]; EIF3E (BioGRID) [PMID 27248496]; EIF3L (BioGRID) [PMID 35831314]; EIF4A3 (IntAct/BioGRID) [PMID 23084401, 27248496, 30804502]; EIF4B (BioGRID) [PMID 29228324]; EIF4G2 (BioGRID) [PMID 30804502]; EIF5A (IntAct) [PMID 24502978]; EIF6 (BioGRID) [PMID 30804502]; ELAVL1 (BioGRID) [PMID 30804502]; ELF2 (BioGRID) [PMID 30804502]; ELF4 (BioGRID) [PMID 30804502]; ELK4 (IntAct/BioGRID) [PMID 31980649]; ELOB (BioGRID) [PMID 30804502]; ELOC (BioGRID) [PMID 30804502]; ELOVL1 (BioGRID) [PMID 30804502]; ELP3 (BioGRID) [PMID 11818576]; EMD (BioGRID) [PMID 30804502]; EME1 (BioGRID) [PMID 30804502].
H4C16 interacts with EMSY (BioGRID) [PMID 30804502]; EMX2 (IntAct/BioGRID) [PMID 30021884]; ENO2 (BIND) [PMID 15616580]; ENPP2 (BIND) [PMID 15765097]; ENY2 (BioGRID) [PMID 30804502]; EP300 (BIND/BioGRID) [PMID 8945521, 10607594, 11163245, 11689053, 11689448, 11691934 and 33 more]; EP400 (IntAct/BioGRID) [PMID 24463511, 27248496, 30804502]; EPB41L2 (BioGRID) [PMID 27248496]; EPC1 (IntAct/BioGRID) [PMID 24463511, 30804502]; EPC2 (IntAct/BioGRID) [PMID 24463511, 30804502]; EPHA3 (BIND) [PMID 15688037]; EPN1 (BioGRID) [PMID 35271311]; EPOP (BioGRID) [PMID 30804502]; EPPK1 (BioGRID) [PMID 27248496]; EPRS1 (BioGRID) [PMID 27248496, 30804502]; EPS15 (BioGRID) [PMID 19380743]; ERC1 (BIND) [PMID 15616580]; ERCC6 (BioGRID) [PMID 11003660]; ERF (BioGRID) [PMID 30804502]; ERH (BioGRID) [PMID 27248496, 30804502]; ESCO1 (BioGRID) [PMID 30804502]; ESR2 (IntAct/BioGRID) [PMID 21182203, 21951318]; ESYT2 (BioGRID) [PMID 30804502]; ETAA1 (IntAct/BioGRID) [PMID 26496610]; EVA1C (BIND) [PMID 15345777].
H4C16 interacts with EWSR1 (IntAct/BioGRID) [PMID 24502978, 30804502]; EXO1 (BioGRID) [PMID 30804502, 32966758]; EXOC2 (BioGRID) [PMID 27248496]; EXOC3 (BioGRID) [PMID 27248496]; EXOC4 (BioGRID) [PMID 27248496]; EXOC7 (BioGRID) [PMID 27248496]; EXOSC1 (BioGRID) [PMID 30804502]; EXOSC10 (BioGRID) [PMID 30804502]; EXOSC2 (BioGRID) [PMID 30804502]; EXOSC3 (BioGRID) [PMID 30804502]; EXOSC4 (BioGRID) [PMID 30804502]; EXOSC6 (BioGRID) [PMID 30804502]; EXT1 (BIND) [PMID 15765097]; EYA4 (BioGRID) [PMID 30804502]; EZH2 (BioGRID) [PMID 24457600, 27248496, 30804502, 36517590]; EZR (BIND) [PMID 15688035]; FA2H (BioGRID) [PMID 30804502]; FAAP24 (BioGRID) [PMID 30804502]; FADS1 (BioGRID) [PMID 30804502]; FAF1 (BioGRID) [PMID 22863883]; FANCA (BioGRID) [PMID 30804502]; FANCD2 (BioGRID) [PMID 22828868, 31180492]; FANCM (BioGRID) [PMID 30804502]; FAU (BioGRID) [PMID 30804502]; FBL (BioGRID) [PMID 27248496, 30804502].
H4C16 interacts with FBP1 (BioGRID) [PMID 32041737]; FBXL6 (BioGRID) [PMID 30804502]; FBXO11 (BioGRID) [PMID 30804502]; FBXO28 (BioGRID) [PMID 30804502]; FBXO6 (BioGRID) [PMID 22268729]; FBXO8 (BIND) [PMID 15616580]; FBXW7 (BioGRID) [PMID 33658012]; FEN1 (DIP) [PMID 26751069]; FGF2 (BIND) [PMID 15616580]; FGFR1 (BIND) [PMID 15765097]; FH (IntAct/DIP/BioGRID) [PMID 26237645]; FHIT (BIND) [PMID 15688037]; FHL2 (BioGRID) [PMID 30804502]; FIP1L1 (BioGRID) [PMID 30804502]; FIZ1 (BioGRID) [PMID 30804502]; FKBP11 (BioGRID) [PMID 30804502]; FKBP14 (IntAct/BioGRID) [PMID 19862764]; FLYWCH1 (BioGRID) [PMID 30804502]; FMR1 (BioGRID) [PMID 30804502]; FN1 (BioGRID) [PMID 19738201]; FNBP4 (BioGRID) [PMID 30804502]; FNDC3A (BioGRID) [PMID 32963011]; FOLR1 (BioGRID) [PMID 34185411]; FOS (BioGRID) [PMID 30804502]; FOSL1 (BioGRID) [PMID 30804502].
H4C16 interacts with FOSL2 (BioGRID) [PMID 30804502]; FOXC1 (BioGRID) [PMID 30804502]; FOXK1 (BioGRID) [PMID 30804502]; FOXK2 (BioGRID) [PMID 30804502]; FOXL2 (BioGRID) [PMID 30804502]; FOXO1 (BioGRID) [PMID 36964488]; FOXO3 (BIND) [PMID 15688035]; FOXP4 (BIND) [PMID 15688035]; FRG1 (BioGRID) [PMID 30804502]; FTSJ3 (BioGRID) [PMID 30804502]; FUBP3 (BioGRID) [PMID 30804502]; FUS (IntAct/BioGRID) [PMID 25192599, 27460707, 30804502]; FYTTD1 (BioGRID) [PMID 30804502]; G2E3 (BioGRID) [PMID 30804502]; GABARAP (IntAct) [PMID 20562859]; GABARAPL1 (IntAct) [PMID 20562859]; GABARAPL2 (IntAct) [PMID 20562859]; GAP43 (BIND/BioGRID) [PMID 15688037, 33961781]; GAPDH (BIND/IntAct) [PMID 15616580, 25417112]; GAR1 (BioGRID) [PMID 30804502]; GARS1 (BioGRID) [PMID 22863883]; GART (BIND) [PMID 15345777]; GATA2 (BioGRID) [PMID 30804502]; GATA6 (BioGRID) [PMID 30804502]; GATAD1 (BioGRID) [PMID 30804502].
H4C16 interacts with GATAD2A (BioGRID) [PMID 16415179, 30804502]; GATAD2B (BioGRID) [PMID 16415179, 30804502]; GCG (BioGRID) [PMID 30713523]; GET1 (BIND) [PMID 15345777]; GFPT1 (BioGRID) [PMID 22863883]; GJA1 (BIND) [PMID 15688035]; GJB1 (BIND) [PMID 15616580]; GLDC (BioGRID) [PMID 34244482]; GLI1 (IntAct) [PMID 25490446]; GLYR1 (BioGRID) [PMID 30804502]; GNAS (BioGRID) [PMID 33961781]; GNB2 (BioGRID) [PMID 23326349]; GNL3 (BioGRID) [PMID 30804502]; GOSR1 (BioGRID) [PMID 30804502]; GPATCH1 (BioGRID) [PMID 30804502]; GPATCH4 (BioGRID) [PMID 30804502]; GPATCH8 (BioGRID) [PMID 30804502]; GPS2 (BioGRID) [PMID 30804502]; GRB2 (IntAct/BioGRID) [PMID 12577067, 19380743, 31980649]; GRWD1 (BioGRID) [PMID 30804502]; GSG1 (BIND) [PMID 15616580]; GSK3A (IntAct/BioGRID) [PMID 30824926]; GSK3B (IntAct/BioGRID) [PMID 30824926]; GSTP1 (BIND) [PMID 15765097]; GTF2E2 (BIND) [PMID 15765097].
H4C16 interacts with GTF2I (BioGRID) [PMID 27248496, 30804502]; GTF2IRD1 (BioGRID) [PMID 30804502]; GTF3C1 (BioGRID) [PMID 27248496, 30804502]; GTF3C2 (BioGRID) [PMID 30804502]; GTF3C3 (BioGRID) [PMID 27248496]; GTF3C4 (BioGRID) [PMID 27248496, 30804502]; GTF3C5 (BioGRID) [PMID 30804502]; GTPBP4 (BioGRID) [PMID 30804502]; H1-0 (BioGRID) [PMID 30804502, 35271311]; H1-1 (IntAct/BioGRID) [PMID 30021884]; H1-10 (BioGRID) [PMID 30804502]; H1-2 (IntAct/BioGRID) [PMID 27248496, 30021884, 30804502]; H1-4 (IntAct/BioGRID) [PMID 17540172, 30804502]; H1-5 (IntAct/BioGRID) [PMID 30021884, 30804502]; H1-6 (BioGRID) [PMID 30804502]; H2AC1 (IntAct) [PMID 27992841]; H2AC11 (IntAct/BioGRID) [PMID 24463511, 33961781]; H2AC12 (IntAct/DIP) [PMID 26237645, 30021884]; H2AC13 (IntAct/BioGRID) [PMID 24463511, 33961781]; H2AC14 (IntAct/BioGRID) [PMID 30021884]; H2AC15 (IntAct/BioGRID) [PMID 24463511, 33961781]; H2AC16 (IntAct/BioGRID) [PMID 24463511, 33961781]; H2AC17 (IntAct/BioGRID) [PMID 24463511, 33961781]; H2AC18 (BioGRID) [PMID 27248496]; H2AC19 (BioGRID) [PMID 27248496].
H4C16 interacts with H2AC20 (BioGRID) [PMID 8598932, 14578449, 22467210, 33961781]; H2AC21 (IntAct/BioGRID) [PMID 27248496, 30021884, 33961781]; H2AC25 (BioGRID) [PMID 30804502]; H2AC4 (IntAct/DIP/BioGRID) [PMID 20498094, 21743476, 27248496, 29643506, 30021884, 30287617 and 3 more]; H2AC6 (BIND) [PMID 15688035]; H2AC7 (IntAct/BioGRID) [PMID 27992841, 30804502]; H2AC8 (IntAct/DIP/BioGRID) [PMID 20498094, 21743476, 27248496, 29643506, 30021884, 30287617 and 3 more]; H2AX (IntAct/BioGRID) [PMID 16522924, 18285460, 20000738, 20224553, 24981860, 26095369 and 5 more]; H2AZ1 (BIND/IntAct/DIP/BioGRID) [PMID 11101893, 22493515, 24463511, 26237645, 27248496, 35271311]; H2AZ2 (IntAct/BioGRID) [PMID 24502978, 30804502]; H2BC1 (IntAct) [PMID 27992841]; H2BC10 (IntAct/DIP/BioGRID) [PMID 24463511, 26237645, 27992841, 34079125]; H2BC11 (BIND/IntAct/DIP/BioGRID) [PMID 15688035, 20498094, 21743476, 24981860, 27248496, 29643506 and 3 more]; H2BC12 (BioGRID) [PMID 27248496, 30804502]; H2BC12L (IntAct/BioGRID) [PMID 30021884]; H2BC13 (BIND/IntAct/BioGRID) [PMID 15688035, 30021884]; H2BC14 (IntAct/BioGRID) [PMID 30021884, 30804502, 35831314]; H2BC15 (BioGRID) [PMID 30804502]; H2BC17 (BioGRID) [PMID 27248496, 33961781]; H2BC18 (IntAct/BioGRID) [PMID 30021884]; H2BC20P (IntAct/BioGRID) [PMID 30021884]; H2BC21 (IntAct/BioGRID) [PMID 14578449, 30021884, 35271311]; H2BC3 (DIP/BioGRID) [PMID 25533843, 26237645, 27248496, 35938192]; H2BC4 (IntAct/DIP/BioGRID) [PMID 24463511, 26237645, 27992841, 34079125]; H2BC5 (IntAct/BioGRID) [PMID 27248496, 30021884, 30804502, 33961781].
H4C16 interacts with H2BC6 (IntAct/DIP/BioGRID) [PMID 24463511, 26237645, 27992841, 34079125]; H2BC7 (IntAct/DIP/BioGRID) [PMID 24463511, 26237645, 27992841, 34079125]; H2BC8 (IntAct/DIP/BioGRID) [PMID 24463511, 26237645, 27992841, 34079125]; H2BC9 (IntAct/BioGRID) [PMID 30021884, 30804502]; H3-3A (IntAct/DIP/BioGRID) [PMID 14718166, 21596426, 21724829, 23075851, 23142979, 24183680 and 8 more]; H3-3B (IntAct/DIP/BioGRID) [PMID 14718166, 21596426, 21724829, 23075851, 23142979, 24183680 and 8 more]; H3-4 (IntAct/DIP/BioGRID) [PMID 20498094, 20953179, 30021884]; H3-7 (BioGRID) [PMID 30021884, 33961781]; H3C1 (IntAct/DIP/BioGRID) [PMID 8598932, 12079350, 14578449, 14718166, 16622419, 18571423 and 25 more]; H3C10 (IntAct/DIP/BioGRID) [PMID 8598932, 12079350, 14578449, 14718166, 16622419, 18571423 and 25 more]; H3C11 (IntAct/DIP/BioGRID) [PMID 8598932, 12079350, 14578449, 14718166, 16622419, 18571423 and 25 more]; H3C12 (IntAct/DIP/BioGRID) [PMID 8598932, 12079350, 14578449, 14718166, 16622419, 18571423 and 25 more]; H3C13 (IntAct/DIP/BioGRID) [PMID 21596426, 23075851, 26167883, 27248496, 29104064, 30021884 and 1 more]; H3C14 (IntAct/DIP/BioGRID) [PMID 21596426, 23075851, 26167883, 27248496, 29104064, 30021884 and 1 more]; H3C15 (IntAct/DIP/BioGRID) [PMID 21596426, 23075851, 26167883, 27248496, 29104064, 30021884 and 1 more]; H3C2 (IntAct/DIP/BioGRID) [PMID 8598932, 12079350, 14578449, 14718166, 16622419, 18571423 and 25 more]; H3C3 (IntAct/DIP/BioGRID) [PMID 8598932, 12079350, 14578449, 14718166, 16622419, 18571423 and 25 more]; H3C4 (IntAct/DIP/BioGRID) [PMID 8598932, 12079350, 14578449, 14718166, 16622419, 18571423 and 25 more]; H3C6 (IntAct/DIP/BioGRID) [PMID 8598932, 12079350, 14578449, 14718166, 16622419, 18571423 and 25 more]; H3C7 (IntAct/DIP/BioGRID) [PMID 8598932, 12079350, 14578449, 14718166, 16622419, 18571423 and 25 more]; H3C8 (IntAct/DIP/BioGRID) [PMID 8598932, 12079350, 14578449, 14718166, 16622419, 18571423 and 25 more]; HADHA (BioGRID) [PMID 27248496, 30804502]; HADHB (BioGRID) [PMID 30804502]; HAT1 (IntAct/DIP/BioGRID) [PMID 9427644, 19862764, 22228774, 22615379, 28514442, 29104064 and 2 more]; HCFC1 (BioGRID) [PMID 30804502].
H4C16 interacts with HCFC2 (BioGRID) [PMID 30804502]; HDAC1 (IntAct/DIP/BioGRID) [PMID 10220385, 14578449, 21531907, 21983900, 24722339, 26496610 and 2 more]; HDAC2 (IntAct/DIP/BioGRID) [PMID 12140263, 12626569, 21531907, 24722339, 30804502, 35271311]; HDAC3 (BioGRID) [PMID 15832170, 24722339, 30804502]; HDAC4 (IntAct) [PMID 10220385]; HDAC5 (IntAct/BioGRID) [PMID 10220385, 21081666]; HDAC6 (IntAct/BioGRID) [PMID 10220385, 21090589, 35676659]; HDAC7 (BIND) [PMID 15616580]; HDAC8 (BioGRID) [PMID 10926844, 21499270]; HDAC9 (BioGRID) [PMID 12590135]; HDGF (IntAct/BioGRID) [PMID 21907836]; HDGFL2 (BioGRID) [PMID 30804502]; HEATR1 (BioGRID) [PMID 30804502]; HELLS (BioGRID) [PMID 30804502]; HELQ (IntAct/BioGRID) [PMID 24981860]; HERPUD1 (BIND) [PMID 15765097]; HERPUD2 (BioGRID) [PMID 20943666]; HES5 (IntAct) [PMID 25490446]; HES7 (BioGRID) [PMID 30804502]; HESX1 (BIND) [PMID 15688037]; HEXIM1 (BioGRID) [PMID 29845934]; HEY1 (BIND) [PMID 15765097]; HIF1A (BioGRID) [PMID 27320910, 30804502]; HIGD1A (BioGRID) [PMID 30804502]; HIRA (BioGRID) [PMID 21724829, 30804502, 33961781].